Curated Gene Ontology annotations of one organism
Evidence codes: EXP inferred from experiment; IDA direct assay; IEP expression pattern; IMP mutant phenotype; ISS sequence or structural similarity

1-aminocyclopropane-1-carboxylate synthase activity (molecular function, GO:0016847)
- VIT_00s0840g00010 (1-aminocyclopropane-1-carboxylate synthase): enables, ISS

D-lactate dehydrogenase (NAD+) activity (molecular function, GO:0008720)
- 2KGR (Glyoxylate/hydroxypyruvate/pyruvate reductase 2KGR): enables, EXP PMID:31488549

NADP binding (molecular function, GO:0050661)
- ANR (Anthocyanidin reductase ((2S)-flavan-3-ol-forming)): enables, IDA PMID:20030585

O-methyltransferase activity (molecular function, GO:0008171)
- FAOMT (Flavonoid 3',5'-methyltransferase): enables, IDA PMID:19525322; enables, IDA PMID:20580386

RNA binding (molecular function, GO:0003723)
- VIT_10s0003g02250 (Eukaryotic translation initiation factor 4E-1): enables, ISS

anthocyanidin 3-O-glucosyltransferase activity (molecular function, GO:0047213)
- UFGT (Anthocyanidin 3-O-glucosyltransferase UFGT): enables, EXP PMID:9535914; enables, IDA PMID:16482224

anthocyanidin reductase activity (molecular function, GO:0033729)
- ANR: enables, IDA PMID:20030585

beta-amyrin 28-monooxygenase activity (molecular function, GO:0102373)
- CYP716A17 (Beta-amyrin 28-monooxygenase): enables, EXP PMID:22039103
- CYP716A15 (Beta-amyrin 28-monooxygenase): enables, EXP PMID:22039103

catechol oxidase activity (molecular function, GO:0004097)
- P43311 (Polyphenol oxidase, chloroplastic): enables, EXP PMID:20039636

chitinase activity (molecular function, GO:0004568)
- Q84S31 (chitinase): enables, IDA PMID:16233474

flavonol 3-O-glucosyltransferase activity (molecular function, GO:0047893)
- UFGT: enables, EXP PMID:9535914; enables, EXP PMID:16482224

glyoxylate reductase (NADH) activity (molecular function, GO:0047964)
- 2KGR: enables, EXP PMID:31488549

glyoxylate reductase (NADPH) activity (molecular function, GO:0030267)
- 2KGR: enables, EXP PMID:31488549

hydroxypyruvate reductase (NADPH) activity (molecular function, GO:0120509)
- 2KGR: enables, EXP PMID:31488549

inositol hexakisphosphate binding (molecular function, GO:0000822)
- VitviT2T_027285 (Transport inhibitor response 1-like protein): enables, ISS

metal ion binding (molecular function, GO:0046872)
- FAOMT: enables, IDA PMID:19525322; enables, IDA PMID:20580386

methionine adenosyltransferase activity (molecular function, GO:0004478)
- METK1 (S-adenosylmethionine synthase 1): enables, ISS
- METK4 (S-adenosylmethionine synthase 4): enables, ISS
- METK3 (S-adenosylmethionine synthase 3): enables, ISS
- METK5 (S-adenosylmethionine synthase 5): enables, ISS
- METK2 (S-adenosylmethionine synthase 2): enables, ISS

methyl jasmonate esterase activity (molecular function, GO:0080032)
- MJE1 (Methyl jasmonate esterase 1): enables, IDA PMID:26934101

methyl salicylate esterase activity (molecular function, GO:0080031)
- MJE1: enables, EXP PMID:26934101

oxidoreductase activity, acting on paired donors, with incorporation or reduction of molecular oxygen, NAD(P)H as one donor, and incorporation of one atom of oxygen (molecular function, GO:0016709)
- CYP716A17: enables, IDA PMID:22039103
- CYP716A15: enables, IDA PMID:22039103

phenylalanine ammonia-lyase activity (molecular function, GO:0045548)
- PAL (Phenylalanine ammonia-lyase): enables, ISS

racemase and epimerase activity (molecular function, GO:0016854)
- ANR: enables, IDA PMID:20030585

translation initiation factor activity (molecular function, GO:0003743)
- VIT_10s0003g02250: enables, ISS

cytoplasm (cellular component, GO:0005737)
- FAOMT: located in, IDA PMID:19525322
- VIT_10s0003g02250: located in, ISS

extracellular region (cellular component, GO:0005576)
- P85995 (Peroxidase 6): located in, ISS
- P86015 (Peroxidase 3): located in, ISS
- GSVIVT00023967001 (Peroxidase 4): located in, ISS
- P86014 (Peroxidase 1): located in, ISS
- P85994 (Peroxidase 2): located in, ISS

membrane (cellular component, GO:0016020)
- pgip (Polygalacturonase inhibitor): located in, ISS

nucleus (cellular component, GO:0005634)
- VIT_10s0003g02250: located in, ISS

plasma membrane (cellular component, GO:0005886)
- SWEET15 (Bidirectional sugar transporter SWEET15): located in, ISS

anthocyanin-containing compound biosynthetic process (biological process, GO:0009718)
- UFGT: involved in, IDA PMID:16482224
- FAOMT: involved in, IDA PMID:19525322; involved in, IDA PMID:20580386

auxin-activated signaling pathway (biological process, GO:0009734)
- VitviT2T_027285: involved in, ISS

chitin catabolic process (biological process, GO:0006032)
- Q84S31: involved in, IDA PMID:16233474

cyanidin 3-O-glucoside biosynthetic process (biological process, GO:0033485)
- UFGT: involved in, IDA PMID:16482224
- FAOMT: involved in, IDA PMID:19525322; involved in, IDA PMID:20580386

defense response to fungus (biological process, GO:0050832)
- Q84S31: involved in, IDA PMID:16233474

defense response to virus (biological process, GO:0051607)
- VIT_10s0003g02250: involved in, ISS

delphinidin 3-O-glucoside biosynthetic process (biological process, GO:0033486)
- FAOMT: involved in, IDA PMID:19525322; involved in, IDA PMID:20580386

flavonoid biosynthetic process (biological process, GO:0009813)
- ANR: involved in, IDA PMID:20030585

jasmonic acid metabolic process (biological process, GO:0009694)
- MJE1: involved in, IDA PMID:26934101

pigmentation (biological process, GO:0043473)
- FAOMT: involved in, IDA PMID:19525322; involved in, IDA PMID:20580386

quercetin O-glucoside biosynthetic process (biological process, GO:0033303)
- UFGT: involved in, IDA PMID:16482224

response to UV-B (biological process, GO:0010224)
- MJE1: involved in, IEP PMID:26934101

response to abscisic acid (biological process, GO:0009737)
- MYB60 (Transcription factor MYB60): involved in, IEP PMID:22018045

response to cold (biological process, GO:0009409)
- MJE1: involved in, IEP PMID:26934101

response to salt stress (biological process, GO:0009651)
- MYB60: involved in, IEP PMID:22018045

saponin biosynthetic process (biological process, GO:0016135)
- CYP716A17: involved in, IDA PMID:22039103
- CYP716A15: involved in, IDA PMID:22039103

seed development (biological process, GO:0048316)
- AGL11 (Agamous-like MADS-box protein AGL11): involved in, IMP PMID:29853599; involved in, IMP PMID:21447172

specification of petal identity (biological process, GO:0010095)
- MADS9 (Agamous-like MADS-box protein MADS9): involved in, IMP PMID:23181568

specification of stamen identity (biological process, GO:0010097)
- MADS9: involved in, IMP PMID:23181568

stomatal movement (biological process, GO:0010118)
- MYB60: involved in, IMP PMID:22018045

translational initiation (biological process, GO:0006413)
- VIT_10s0003g02250: involved in, ISS

Organism: Vitis vinifera
